SNORD2 (Homo sapiens): relations recorded in curated interaction databases

SNORD2 interacts with TNIP2 (BioGRID) [PMID 27609421].